Transcription factor: ZFP64 (ZFP64 zinc finger protein)
Species: Homo sapiens
Database: ChEA3 tissue library, breast
Content: genes co-expressed with the factor in samples of this tissue

Co-expressed genes (300):
L2HGDH ANKRD13C-DT GINS3 LCLAT1 ZSCAN5A PCDHA4 CHAF1B HHLA1 CDKL5 GPLD1 ZNF70 HERC2P5 HERC2P8 RTKN2 ATP10B ELOC RP11-74M13.4 REXO1L1P AL023806.1 ALG11 RP11-484L7.2 ZC3H11D TFAP4 KLHL33 SRD5A1
XKR9 PMM2 AC109486.1 FSIP2 TMC2 CMSS1 ETFB TOGARAM2 MOCS3 MAS1 C4orf36 CRYBB2P1 ZNF850 ORC4 GSTO2 PGBD4 MYLK3 ONECUT3 SHISA9 GNRHR2 SCLY ZNF670-ZNF695 CCDC122 IYD STK33
PPARGC1B EPPIN ACBD7 C10orf67 SLC12A5 CFAP92 RP5-1000K24.2 PIGP PCDHB1 POU6F2 ZNF99 KIR3DX1 TMEM192 CDH8 PAAF1 CCT6B COG8 PPP5D1P ZNF268 TMEM212 HTN1 ATXN3 MIR9-1HG RP11-455G16.1 ASB3
ZNF200 CECR2 SPC25 GLIPR1L2 DDX18 WDPCP SLC3A1 GRAMD4P3 MMS22L CHST6 KLRD1 MCF2L2 GADL1 ZKSCAN3 HYKK PDP2 ERCC4 PXYLP1 ERVW-1 RP11-111M22.2 NEDD4 GALR1 CCDC125 B3GALT1 OLA1P3
AC073333.1 NSUN4 CACNB4 HTN3 TCAF2 RPL39L PPIL6 XPNPEP3 SLFN12L GPALPP1 SULT1B1 SPP2 ALG14 USP46 TEX35 TMEM182 ZNF519 AF111168.1 DPY19L2P2 EYS CA5A TBC1D8B TPRXL CAPS2 E2F2
KCNV1 FAM241A OPHN1 FGGY CACNA1A AL136097.1 LINC02898 PARP15 KPNA5 FGF13 ABHD1 AC008565.1 MPLKIP XRCC2 EFCAB11 TTC34 AC017081.1 AC017081.3 RP11-749H20.3 ZNF286B MTO1 RP11-47I22.4 SLC35D4 AKR1B15 RP11-10O17.1
ZNF674 STXBP4 CTCFL OPA3 ANKRD20A19P ATP9B PPIP5K2 STK3 CTD-2311M21.2 ROCK1P1 ACOT11 RNFT2 TRIM72 LRTM3 SLC38A6 PATE4 UNC80 AC009060.1 POLR1HASP ASTN2 ACVR2B MAB21L3 FBXO48 ZNF440 GSG1
PGM5P2 CSPG4P12 INO80C ZNF773 RP11-308D16.2 UBXN8 CDC27P3 LDHAL6CP CYB5R5 CYB5R4 CHEK2 BLOC1S6 RPS6KA5 ZSWIM1 DNAI4 AC008072.1 KIAA1328 MRPS5 PATE2 PANK1 SLC7A14 AC079753.4 MEIOC UGT2A1 CRPPA
IGFL4 ZNF284 ANKRD36BP2 CNGB1 PPIAL4G ADAM32 MORN3 CCDC169 AGBL1 SCD5 AP002962.1 CT476828.20 XKR4 GOLGA6L2 FRK AC007326.1 BCO2 TCEANC2 CPSF2 RAD51D ZNF765 RP11-583F2.1 RP11-536C10.3 AC004813.1 WDR31
OR11A1 TPH2 LRRC36 AC068279.3 PAX6 DNAAF4 SLC4A5 ANKLE1 FAM106A TMEM231 PNLIPRP1 ZNF471 KSR2 PGBD2 OR7A5 CFAP69 SERTAD4BP OAZ3 C2orf81 ZNF562 EFCAB12 DDX19A ABHD12B ZNF480 MRO
WDR12 TBR1 EYA3 SLC16A10 FAM169BP MUCL3 RP11-169L17.3 HERC2P4 CYP3A5 ZNF383 ASB18 CCDC30 EFCAB3 RP11-153M7.3 ANKRD20A3P ZNF780A NOS1 ZC2HC1C SAG CHST12 AUNIP MIPOL1 PACRGL FAAP24 NPFFR1
TIMM50 TBC1D32 GYG2P1 RIPPLY3 IZUMO1 KCTD19 LRRTM4 DHODH CSMD1 MED9 ZNF891 C4BPB DNAH9 ABCC9 NOX5 CHRNA7 CDH7 EFCAB6 IQCF3 THAP6 SLC9A4 NPAP1 WTIP ZNF425 EPS15P1
